Organism: Homo sapiens
Source: Human Phenotype Ontology gene annotations

Genes with this phenotype in their diseases (25):
- SMAD2 (SMAD family member 2): Loeys-Dietz syndrome 6 (OMIM:619656, 1/11); Familial thoracic aortic aneurysm and aortic dissection (ORPHA:91387, occasional)
- MFAP5 (microfibril associated protein 5): Familial thoracic aortic aneurysm and aortic dissection (ORPHA:91387, occasional)
- MYLK (myosin light chain kinase): Familial thoracic aortic aneurysm and aortic dissection (ORPHA:91387, occasional)
- ELN (elastin): Familial thoracic aortic aneurysm and aortic dissection (ORPHA:91387, occasional)
- PRKG1 (protein kinase cGMP-dependent 1): aortic aneurysm, familial thoracic 8 (OMIM:615436, 12/37); Familial thoracic aortic aneurysm and aortic dissection (ORPHA:91387, occasional)
- P4HA2 (prolyl 4-hydroxylase subunit alpha 2): Giant cell arteritis (ORPHA:397, occasional)
- PTPN22 (protein tyrosine phosphatase non-receptor type 22): Giant cell arteritis (ORPHA:397, occasional)
- TGFB2 (transforming growth factor beta 2): Familial thoracic aortic aneurysm and aortic dissection (ORPHA:91387, occasional)
- ACTA2 (actin alpha 2, smooth muscle): Familial thoracic aortic aneurysm and aortic dissection (ORPHA:91387, occasional)
- LOX (lysyl oxidase): Familial thoracic aortic aneurysm and aortic dissection (ORPHA:91387, occasional); aortic aneurysm, familial thoracic 10 (OMIM:617168, occasional)
- MYH11 (myosin heavy chain 11): Familial thoracic aortic aneurysm and aortic dissection (ORPHA:91387, occasional)
- TGFBR1 (transforming growth factor beta receptor 1): Familial thoracic aortic aneurysm and aortic dissection (ORPHA:91387, occasional)
- NSMCE2 (NSE2 SUMO ligase component of SMC5/6 complex): Seckel syndrome 10 (OMIM:617253)
- FBN1 (fibrillin 1): Familial thoracic aortic aneurysm and aortic dissection (ORPHA:91387, occasional)
- EFEMP2 (EGF-like fibulin extracellular matrix protein 2): Familial thoracic aortic aneurysm and aortic dissection (ORPHA:91387, occasional)
- TGFB3 (transforming growth factor beta 3): Familial thoracic aortic aneurysm and aortic dissection (ORPHA:91387, occasional)
- SMAD3 (SMAD family member 3): Aneurysm-osteoarthritis syndrome (ORPHA:284984, occasional); aneurysm-osteoarthritis syndrome (OMIM:613795, 13/151); Familial thoracic aortic aneurysm and aortic dissection (ORPHA:91387, occasional)
- SMAD4 (SMAD family member 4): Familial thoracic aortic aneurysm and aortic dissection (ORPHA:91387, occasional)
- MAT2A (methionine adenosyltransferase 2A): Familial thoracic aortic aneurysm and aortic dissection (ORPHA:91387, occasional)
- THSD4 (thrombospondin type 1 domain containing 4): Familial thoracic aortic aneurysm and aortic dissection (ORPHA:91387, occasional)
- FOXE3 (forkhead box E3): Familial thoracic aortic aneurysm and aortic dissection (ORPHA:91387, occasional)
- HEY2 (hes related family bHLH transcription factor with YRPW motif 2): Familial thoracic aortic aneurysm and aortic dissection (ORPHA:91387, occasional)
- HLA-DRB1 (major histocompatibility complex, class II, DR beta 1): Giant cell arteritis (ORPHA:397, occasional)
- HLA-B (major histocompatibility complex, class I, B): Giant cell arteritis (ORPHA:397, occasional)
- TGFBR2 (transforming growth factor beta receptor 2): Loeys-Dietz syndrome 2 (OMIM:610168, 1/40); Familial thoracic aortic aneurysm and aortic dissection (ORPHA:91387, occasional)

Phenotype: Abdominal aortic aneurysm
An abnormal localized widening (dilatation) of the abdominal aorta.
Identifier: HP:0005112
Parent terms: is a Aortic aneurysm
